# response to zinc ion (GO:0010043)

Organism: Caenorhabditis elegans
Source: WormEnrichr library Coexpression Predicted GO Biological Process 2018
Set type: genes predicted for the term from their co-expression with genes already linked to it

Genes (200):
aagr-1, aagr-2, abt-4, ace-2, acl-12, acl-7, acox-1.1, acox-1.4, acox-1.6, act-5, acy-3, acy-4, adt-2, aex-1, amt-4, apy-1, asm-2, asp-5, atf-4, B0252.1, B0303.11, B0395.3, bar-1, bas-1, bcat-1,
C01B10.3, C04E12.4, C05C8.7, C14H10.3, C18B2.5, C26B9.5, C26C6.9, C31H5.6, C38H2.2, C55A6.7, camt-1, catp-5, catp-7, cbl-1, cebp-1, ceh-14, ceh-18, cept-1, cnnm-2, cpt-4, cpz-2, ctl-1, ctl-2, ctsa-1.1, ctsa-2,
ctsa-3.1, cyp-33C7, cyp-33C9, cyp-34A9, cyp-35A2, daf-22, dhcr-24, dhp-1, dhs-21, dhs-28, dlk-1, dpyd-1, eef-1A.2, egl-15, egl-44, egl-8, eps-8, ets-4, ets-9, exc-5, F11F1.1, F19C7.2, F25E2.3, F35C8.5, F41E7.2,
F49E12.10, F56F10.1, F59F5.3, faah-1, famk-1, fbl-1, flr-1, fshr-1, fut-8, gba-1, gcp-2.1, gob-1, gon-2, gpa-17, gst-42, gtl-1, hacl-1, haf-4, haf-7, haf-9, hgo-1, hpd-1, hyl-2, inx-16, itr-1,
jun-1, K02G10.5, K07E3.4, kcc-1, kcc-2, kgb-1, kin-29, klf-1, kqt-2, lfe-2, lgmn-1, lin-18, mans-2, maoc-1, mbl-1, mig-23, mlk-1, mrp-1, mrp-2, mrp-3, ncr-1, nhl-1, nhr-8, nhr-80, nhx-2,
nhx-4, nhx-9, npr-28, nspg-6, pah-1, pbo-4, pcp-1, pcp-2, pcp-3, pcp-4, pept-3, pfut-1, pgp-11, pgp-12, pgp-3, pmt-1, pod-2, ppk-3, pqm-1, prx-13, qdpr-1, R07B7.9, R07E3.1, R08F11.1, R09F10.1,
rhr-1, sek-4, sesn-1, sgk-1, slc-17.6, slc-28.1, slc-9B.2, sma-10, sma-4, sma-5, smf-3, smp-2, soc-2, spl-1, sptl-1, srdh-1, srp-6, srp-8, strt-10, sulp-7, sulp-8, syx-2, T16G12.1, tag-123, tax-6,
tdo-2, tmem-135, trak-1, ttm-2, ttm-5, twk-34, unc-14, vha-16, vha-20, vha-6, vhp-1, W02B12.1, xbp-1, Y105C5A.24, Y16B4A.2, Y32F6A.4, Y32F6B.1, Y38F2AR.12, Y47G6A.5, Y51A2D.13, Y70G10A.3, Y7A5A.1, ZC190.4, zipt-16, zipt-2.1
